# regulation of retinal cell programmed cell death (GO:0046668)

Organism: Rattus norvegicus
Source: miEAA, GO Annotations indirect mature

microRNAs (6):
rno-miR-134-5p, rno-miR-206-3p, rno-let-7d-5p, rno-miR-376b-5p, rno-miR-10b-5p, rno-miR-124-3p
